Organism: Schizosaccharomyces pombe
Source: PomBase single-locus phenotype annotations

Genes whose perturbation gives this phenotype (2):
- spt20 (SAGA complex subunit Spt20): spt20-326 (partial_amino_acid_deletion, Not assayed or wild type, Co-immunoprecipitation experiment) PMID:31748520; spt20-423 (partial_amino_acid_deletion, Not assayed or wild type, Co-immunoprecipitation experiment) PMID:31748520; spt20-300 (partial_amino_acid_deletion, Not assayed or wild type, Co-immunoprecipitation experiment) PMID:31748520
- tra1 (SAGA complex, phosphatidylinositol pseudokinase subunit Tra1): tra1delta (deletion, Co-immunoprecipitation experiment) PMID:21642955; tra1-Sctra1 (fusion_or_chimera, Not assayed or wild type, Co-immunoprecipitation experiment) PMID:31748520

Phenotype: normal SAGA complex assembly
A cellular process phenotype observed in the vegetative growth phase of the life cycle in which the assembly of a SAGA complex onto chromatin is normal (i.e. indistinguishable from wild type).
Identifier: FYPO:0001216
Synonyms: normal SAGA complex assembly during vegetative growth
Parent terms: is a normal protein complex assembly during vegetative growth
